Phenotype: Aborted sudden cardiac death
Species: Homo sapiens
Database: Human Phenotype Ontology gene annotations
Description: Cardiac arrest that would have led to rapid and unexpected death had an intervention not taken place to prevent it.
Identifier: HP:0031628
Synonyms: Sudden cardiac arrest
Parent terms: is a Cardiac arrest

Genes with this phenotype in their diseases (5):
- PRKAG2 (protein kinase AMP-activated non-catalytic subunit gamma 2): hypertrophic cardiomyopathy 6 (OMIM:600858, 3/8)
- RYR2 (ryanodine receptor 2): Cardiac Arrhythmias (OMIM:115000)
- PGM1 (phosphoglucomutase 1): PGM1-congenital disorder of glycosylation (OMIM:614921, 2/19)
- CACNA1C (calcium voltage-gated channel subunit alpha1 C): long QT syndrome 8 (OMIM:618447, 1/8)
- NRAP (nebulin related anchoring protein): dilated cardiomopathy 2N (OMIM:621595, 1/1)
